# HSFY1 (heat shock transcription factor Y-linked 1)

Organism: Homo sapiens
Source: ChEA3 tissue library, lung
Content: genes co-expressed with the factor in samples of this tissue

Co-expressed genes (300):
RP4-800G7.2, ZNF602P, RP11-65E22.2, HMGB1P20, CTB-47B11.1, HMGB1P5, RP11-90H3.2, HMGB1P11, CBX3P9, RP11-775L16.1, RP11-552F3.12, DEFB133, RPL23P2, RP11-97F8.1, RP11-585K6.2, RPS3P1, ZNF736P1Y, RP11-700P18.2, AC080002.1, AC104306.1, AC007387.2, AC027612.1, CTD-2623N2.3, RP11-113K21.1, TRMT112P1,
RP11-738O11.13, RPL5P22, RPS19P3, CKS1BP3, RPL32P33, RPL23AP17, HSP90AB2P, RP11-172F4.2, MS4A5, HSPE1P2, RPL29P12, AC007325.1, RP5-882O7.1, RP5-1174J21.1, XRCC6P1, RP11-485M7.1, SLC10A1, AC066692.3, RPL23AP15, SMCO1, PTCHD3P2, RFXAP, PFN1P1, GPATCH4, RPL23AP61,
CH17-333M13.1, SEPTIN7P7, EEF1GP3, ZNF44, RP11-364B6.2, RP11-298A10.1, CHTOP, KLF2P1, COX4I1P2, RMC1, RP11-124L9.2, RPL5P5, CCL28, LAIR2, AC131263.1, SLC22A24, LCE1A, UNC119, RP11-425L10.1, IGKV1D-42, OFD1P6Y, GSTM5, WBP11P1, RP11-114G11.3, AC073072.1,
CALM2P2, CACNG1, AC004967.7, ZNF589, RDM1, SLC24A5, CTD-3006G17.2, ATF4P3, ZNF649, CTD-2036J7.1, TTF2, RPL23AP41, RP3-369A17.2, RPS8P6, RP11-1094M14.1, AKR1D1, RPL23AP3, AC073072.7, FOXP3, RAB13, TBC1D3I, RP11-218F4.2, PMP2, FBXO40, RPL21P135,
RP11-548B3.3, CIAO3, RP11-466F5.6, MKRN2OS, BAIAP3, RP11-156G14.6, RP11-330M2.4, AC087163.2, GFRAL, STK33P1, EVX2, ANAPC15, HSCB, RP11-603J24.9, MCRIP2P1, UBAC1, FAM86JP, CFAP96, VSTM2B, ANKRD7, MAP1LC3C, RP11-544A12.5, ARHGDIG, AC008280.1, RP11-643G16.4,
RPL5P29, NOTO, PPIL3, CLCN2, ADAM1B, RPL21P40, ARHGAP42P5, SLC17A7, GOLGA6L1, B4GALT2, SUSD1, CTD-2026D20.3, CENPW, AL353662.1, FGF22, AL358852.1, MORN3, RBM4, RP5-1028K7.3, ZNF461, TERB2, MGAT4EP, HMGN2P46, IFT22, RP11-744K17.8,
USP9YP3, HGFAC, SEC61A2, MCF2, GRID1, CAPZB, RPL23AP78, SETDB2, ZIK1P1, RP11-630I5.1, FAM78B, CTC-559E9.6, PTMA, LRTM2, PAX4, AL596220.1, MTND1P10, NR1I3, ITGB1BP1, GOLGA8Q, CTD-2542C24.2, NECTIN4-AS1, TMEM236, TAS2R13, PIWIL1,
HNRNPA1P4, WNK4, IGHVII-28-2, OR7E46P, DIXDC1, UBOX5, LILRA4, CTCF, G2E3, CDH18, RPL5P4, NPM1P27, DFFB, EEF1A1P13, RGS9, TPM4P1, KRT17P5, SPRYD4, PLA2G2D, GOLGA8IP, FNBP1P1, RP11-444E17.6, SNX31, GPS2, CNPY1,
CCNB3P1, RPL21P111, RP11-307O1.1, SLC23A3, PPIAP29, RP1-140K8.2, CHRNB1, AC008759.1, ANAPC1P1, PTMAP5, GALNTL5, CNTD1, ARSA, CTD-3092A11.1, MYL6B, MYL10, CELA3B, MEA1, GSPT1, CDCA7, CTB-167G5.6, SNRPFP1, GUSBP5, CLDND1, TMCO2,
HMGN1P10, SNX15, RP11-20O24.1, KCNA7, EEF1DP5, ZNF799, MTND4P30, RP11-365F18.3, RPL7P11, TCEAL6, RP11-289I10.2, UBAP1L, TERB1, TTYH2, SLC35E2A, ARIH2OS, RP11-10G12.1, RPL9P7, CYP4F30P, SYNPR, BNIP3P28, DPM3, ZNF157, CH17-60O17.11, IGHVII-44-2D,
RP11-606M12.1, RNF8, IGHVII-23-1, TCTN2, ASMT, WDR13, RAB4B, PI4KAP2, AC016549.1, MXI1, YLPM1, NCLN, GPR26, SEPTIN7P2, GFOD2, MT2P1, RPL17P22, RARRES2P1, PLEKHH3, PRDM14, PDILT, RP11-567M21.3, B3GALT1, GABPB2, TENT4B,
TPSD1, MPST, ATG14, CENPM, GINS3, RP1-223H12.5, MED28P7, RPL17P50, AC073551.1, COX20, SPATA31C1, GPR83, CD80, RP1-261D10.1, DGKB, LRRC3, RP11-215A21.2, CCNG1, RP11-120J4.1, ZNF428, ARID4A, MTND2P12, BAHD1, RPL23AP43, METRNL
